# NFKB1 (nuclear factor kappa B subunit 1)

Organism: Homo sapiens
Source: ChEA3 tissue library, cervix
Content: genes co-expressed with the factor in samples of this tissue

Co-expressed genes (300):
DAPP1 BIRC3 PSTPIP2 TRAF1 TNFAIP6 LAMTOR3 CD274 GPR132 TNFAIP8 CMTM7 THAP1 IL7R IL1RN RP11-49K24.6 IL1B KMO CHURC1-FNTB ZNF350 NEDD4L POMP CLDND1 GPR183 GPR84 CCR7 SRFBP1
SAMSN1 CHI3L2 CCRL2 SERPINB9 PNPLA8 LPXN NUMB CPB1 CD40 LIMS1 CCL20 BCL2A1 CLEC4E CLEC12A SDHD KGD4 EREG IL10 PLGRKT FRMD4B SELENOK CCL3L3 SEC61G HLA-DMA CD58
CLEC4D PLSCR1 CCL4 PSMA6 SFR1 COX17 MMP9 AC069542.1 MRC1 MPHOSPH6 SNRPB2 AQP9 FPR3 NEUROD2 SINHCAFP3 SEM1 PSME2 MS4A7 EIF1B PLAUR RNASE6 BMPR1B CALCRL CHST7 RRAGD
AC091633.2 IL23A RPL36A-HNRNPH2 RGS1 SERPINA1 PTGS2 ABRACL CXCL14 AC073055.2 CD300E TFEC SLC31A2 BST1 ZPR1 COMMD10 ZCCHC10 CASP5 PIK3R5 AC090498.1 TLR4 LY96 DSE CSTA PCDHA5 ADAM28
PKIB TPMT POLR1F SLAMF7 MYL12A TLR2 ELF1 HLA-DRA RP11-706O15.8 NDUFA12 ARHGAP25 RP11-382D8.5 ARFGAP3 OSTF1 NCF2 CD48 CCL3 HLA-F ANKRD22 C1orf54 ATP5MG LCP2 LY86 SCP2 COQ10B
CD4 RALYL APOC1 VNN1 CD53 RNF144B RIT1 RABGEF1 CLIC2 SDCCAG8 LIPN NLRP3 RP11-588L15.1 PLEK HAVCR2 NPC2 MAFF GTF2F2 ELOC CNIH4 LGALS2 CTB-63M22.1 SLC9A4 G0S2 CCL4L2
CD86 GTF2H5 ATOX1 CTD-2061E19.1 SIGLEC15 CTSS ATP5PF AL513523.1 AL513523.2 CAMK2B RPL21P131 RPL10P3 PARP11 CEP15 DNAJB6 IAH1 MMP19 CYRIA GZMK MAP3K13 RUNX3 CARD16 SH2D1A CREM CD1E
TYROBP BCAS2 ADGRE3 COMMD6 UBE2N CAPZA2 GPAT3 ZNF681 ATP6V1G1 HLA-DPB1 FCGR2B CYBB CXCL13 AC016739.2 APOBEC3D RSU1 NBN NRIP3 TMSB4XP4 AHDC1 RP11-139K1.2 ATAD3C ARHGDIB RPS23P1 GIMAP4
S100B RBIS TRAF3 STAT4 DOCK2 RPL3P4 GBP3 TNIP3 CYTIP PIK3AP1 KCNJ2 WASHC3 ADAMDEC1 CH17-8C20.5 TANK DYNLT1 RP2 GBP1 ZNF277 Z97634.3 RP11-346I3.2 RPL34 PDCL3 VPS29 COXFA4
COXFA4L3 RP11-570L14.1 SAMHD1 VPS26A RBM7 RGS18 ZNF706 SLAMF1 RP11-809N15.3 IL2RG SNX10 PPP2R3C MGST2 HCST UBE2W CD28 AC006386.1 AC012005.1 DHRS7 RP11-1046B16.1 FCER1G MRPL47 RHOH CASP4 PFDN1
CXCL3 FCAR SH3BGRL3 SAP18 LPAR4 CCDC152 EYA3 NIPSNAP3A ITGAM TXN MRPS33 RPS27P29 PECAM1 CD3D DPH3 C2orf76 ZNF267 LYZ CCL22 LCP1 MRPS18C RP11-267J23.1 FGF23 ZNF90 TREM1
OLR1 SYK C1D GTF2B MS4A14 ACOD1 APOC2 C9orf72 RPL36AL IL6 CD69 TNF IL2RA TBC1D30 IRAK2 STMP1 MS4A6A SEC23B ARHGAP15 PHACTR3 CWC22 CLEC5A CCR5 PSMG2 SDCBP
